Organism: Mus musculus
Source: miEAA, GO Annotations indirect mature

microRNAs (33):
- mmu-miR-129-1-3p
- mmu-miR-129-2-3p
- mmu-miR-149-5p
- mmu-miR-150-5p
- mmu-miR-15a-5p
- mmu-miR-181a-5p
- mmu-miR-1896
- mmu-miR-1903
- mmu-miR-190a-5p
- mmu-miR-218-5p
- mmu-miR-3064-5p
- mmu-miR-3085-3p
- mmu-miR-3087-3p
- mmu-miR-3110-5p
- mmu-miR-328-3p
- mmu-miR-329-3p
- mmu-miR-335-3p
- mmu-miR-340-5p
- mmu-miR-3470a
- mmu-miR-3474
- mmu-miR-34b-5p
- mmu-miR-362-3p
- mmu-miR-374c-5p
- mmu-miR-381-3p
- mmu-miR-466l-3p
- mmu-miR-466q
- mmu-miR-5101
- mmu-miR-5125
- mmu-miR-5127
- mmu-miR-539-3p
- mmu-miR-7b-5p
- mmu-miR-875-3p
- mmu-miR-9-5p

microRNA set: growth cone membrane (GO:0032584)
